Transcription factor: ATOH7 (atonal bHLH transcription factor 7)
Species: Homo sapiens
Database: ChEA3, GTEx co-expression library
Content: the 300 genes whose expression follows the factor's most closely across GTEx samples

Co-expressed genes (300):
ADCY1, TTC9B, SEPTIN3, SLC17A7, ASPDH, GDAP1L1, NOS1AP, DLGAP1, ARK2C, BSN, ATP6V1G2, SYN2, SNAP25-AS1, GNG3, SNCB, RGS7, SYT3, DNM1, GPRIN1, RTN4R, OPCML, KRT222, SLC25A22, CELF4, VPS37D,
HPCAL4, SNAP91, CDK5R1, SCAMP5, NAPB, PGBD5, SYN1, SVOP, STX1B, TAGLN3, ATP2B2, GABBR2, SYP, ADD2, ACTL6B, SULT4A1, SV2B, OLFM3, CDH10, RTN1, GABRA1, MAPK8IP2, PACSIN1, ATP2B3, APBA2,
PDZD4, CALM1, NAP1L2, GABRB2, SPRN, RIPPLY2, CEND1, CNKSR2, CA11, SV2A, SNAP25, KCNQ2, FBXO41, KCNIP4, SYT1, BEND6, COL26A1, BRINP1, RALYL, SH3GL2, MAPK9, AGAP2, RAB3A, TTBK1, SLC4A10,
DLG4, BAG4, KIAA1549L, TRAPPC6B, VSNL1, PDXP, RUNDC3A, ARHGDIG, AAK1, PAK5, APBA1, FSD1, CPLX2, SLC12A5, PRRT1, ERC2, GPM6A, FAM171A2, SLC6A17, MYT1L, FAM241B, KIF3C, ASIC2, TMEM59L, RAB15,
B4GALNT1, HTR5A, UNC5A, CELF5, ZFP1, RIMS1, DPF1, KIAA0513, KCNJ9, SCN2B, LINC01750, IQSEC3, CHRNB2, MLLT11, GPR162, HECW1, TBC1D24, GABRG2, RHBDL1, PNMA6A, PRKCZ, MICU3, CACNG7, PHYHIP, RPH3A,
MPPED1, STMN3, BRSK1, STX1A, UNC13A, ATP6V0E2, PABPC1L2A, MAP7D2, CGREF1, JPH4, STXBP1, PTPRR, CPNE6, KBTBD11, GRIA2, SAMD14, IGSF21, MYO5A, KCNA2, SMIM13, VAMP2, MIR124-2HG, SS18L1, AGAP3, NECAP1,
LHFPL4, EIF4E1B, LRFN2, SYT13, CACNG2, HTR5A-AS1, IQSEC2, TTC7B, FBXO44, GRIN2A, JPH3, C2orf72, CLEC2L, TMEM240, CDH22, OLFM1, LINGO1, SYT12, MAPT, LZTS3, GRIN1, NDST3, FAM120A2P, KIF5C, RUNDC3B,
FRRS1L, CA10, MAGEE1, SYNGR1, MAP1A, GLS2, PAQR9-AS1, FBLL1, BTBD8, BEGAIN, KLC1, LRRTM2, CASKIN1, CALM3, LINC02389, PANX2, KCNK4, ABAT, NOL4, CLIP3, AMER3, NMNAT2, STMN2, NYAP1, SLC35F3,
KIAA0319, REEP2, YWHAH, ARL6IP1, GAP43, FAM131B, DGCR5, HSD11B1L, DEAF1, AMPH, PABPC1L2B, RAB6B, CEP15, KCNA1, VSTM2B, NSF, SSTR4, CACNG3, TMEM25, AP3B2, SHANK1, GDPD1, SPTBN4, CDK5, ABHD8,
NAP1L3, RASGRF1, FAM234B, PRKAR1B, PSD3, GPHN, GDAP1, NPM2, RIT2, GLRB, PHF24, GPRASP3, CACNA1B, FAIM2, FRMPD4, CCDC184, ATCAY, CLSTN3, ANK2, OGDHL, IDS, ADGRB3, GRIA4, TSPYL1, ACSL6,
TEX14BP, MLF2, KIF1A, C11orf87, KNDC1, ELAVL3, RAB26, CLVS1, ADGRB2, SLC8A2, TMEM151B, SNPH, PPM1H, NDRG3, CTXN2, BEX5, UNC13C, CHRD, GABRB3, PPP3R1, GDA, DLGAP3, GDI1, NRXN2, PPP4R4,
NEUROD2, ANKRD34C-AS1, PWAR6, SYT7, ALDH5A1, DIRAS2, SLC10A5, RNF208, SEZ6L, DOC2A, TCEAL5, CCSAP, GALNT9, RTN3, ARHGAP44, RIMKLA, GOLGA7B, BHLHA9, CHN1, DLG2, CAMK2N1, MAGEE2, GPR158, SYNJ1, C2orf80
